# Liver Cirrhosis Biliary

Organism: Homo sapiens
Source: miEAA, MNDR precursor

microRNAs (141):
- hsa-let-7a-1
- hsa-let-7a-2
- hsa-let-7a-3
- hsa-let-7f-1
- hsa-let-7f-2
- hsa-mir-1-1
- hsa-mir-1-2
- hsa-mir-101-1
- hsa-mir-101-2
- hsa-mir-103a-1
- hsa-mir-103a-2
- hsa-mir-103b-1
- hsa-mir-103b-2
- hsa-mir-105-1
- hsa-mir-105-2
- hsa-mir-1184-1
- hsa-mir-1233-1
- hsa-mir-1233-2
- hsa-mir-124-1
- hsa-mir-124-2
- hsa-mir-124-3
- hsa-mir-125b-1
- hsa-mir-125b-2
- hsa-mir-128-1
- hsa-mir-128-2
- hsa-mir-1285-1
- hsa-mir-1285-2
- hsa-mir-129-1
- hsa-mir-129-2
- hsa-mir-1302-1
- hsa-mir-1302-2
- hsa-mir-1302-3
- hsa-mir-1302-4
- hsa-mir-1302-5
- hsa-mir-1302-6
- hsa-mir-1302-7
- hsa-mir-1302-8
- hsa-mir-133a-1
- hsa-mir-133a-2
- hsa-mir-135a-1
- hsa-mir-135a-2
- hsa-mir-138-1
- hsa-mir-138-2
- hsa-mir-151a
- hsa-mir-153-1
- hsa-mir-153-2
- hsa-mir-16-1
- hsa-mir-16-2
- hsa-mir-181a-1
- hsa-mir-181a-2
- hsa-mir-181b-1
- hsa-mir-181b-2
- hsa-mir-194-1
- hsa-mir-194-2
- hsa-mir-196a-1
- hsa-mir-196a-2
- hsa-mir-1972-1
- hsa-mir-199a-1
- hsa-mir-199a-2
- hsa-mir-19b-1
- hsa-mir-19b-2
- hsa-mir-203a
- hsa-mir-218-1
- hsa-mir-218-2
- hsa-mir-24-1
- hsa-mir-24-2
- hsa-mir-26a-1
- hsa-mir-26a-2
- hsa-mir-29b-1
- hsa-mir-29b-2
- hsa-mir-30c-1
- hsa-mir-30c-2
- hsa-mir-3130-1
- hsa-mir-3130-2
- hsa-mir-3179-1
- hsa-mir-3179-2
- hsa-mir-3179-3
- hsa-mir-320b-1
- hsa-mir-320b-2
- hsa-mir-320c-1
- hsa-mir-320c-2
- hsa-mir-320d-1
- hsa-mir-320d-2
- hsa-mir-329-1
- hsa-mir-329-2
- hsa-mir-371a
- hsa-mir-376a-1
- hsa-mir-376a-2
- hsa-mir-378d-1
- hsa-mir-378d-2
- hsa-mir-450a-1
- hsa-mir-450a-2
- hsa-mir-451a
- hsa-mir-486-1
- hsa-mir-509-1
- hsa-mir-509-2
- hsa-mir-509-3
- hsa-mir-512-1
- hsa-mir-512-2
- hsa-mir-513a-1
- hsa-mir-513a-2
- hsa-mir-514a-1
- hsa-mir-514a-2
- hsa-mir-514a-3
- hsa-mir-515-1
- hsa-mir-515-2
- hsa-mir-516a-1
- hsa-mir-516a-2
- hsa-mir-516b-1
- hsa-mir-516b-2
- hsa-mir-518a-1
- hsa-mir-518a-2
- hsa-mir-519a-1
- hsa-mir-519a-2
- hsa-mir-521-1
- hsa-mir-521-2
- hsa-mir-526a-1
- hsa-mir-526a-2
- hsa-mir-548a-1
- hsa-mir-548a-2
- hsa-mir-548a-3
- hsa-mir-548d-1
- hsa-mir-548d-2
- hsa-mir-550a-1
- hsa-mir-550a-2
- hsa-mir-550a-3
- hsa-mir-550b-1
- hsa-mir-550b-2
- hsa-mir-663a
- hsa-mir-664a
- hsa-mir-7-1
- hsa-mir-7-2
- hsa-mir-7-3
- hsa-mir-9-1
- hsa-mir-9-2
- hsa-mir-9-3
- hsa-mir-92a-1
- hsa-mir-92a-2
- hsa-mir-941-1
- hsa-mir-941-3
- hsa-mir-941-4
